# bronchiectasis

Organism: Homo sapiens
Source: Alliance of Genome Resources disease annotations
Evidence codes: IAGP association of genotype and phenotype; IDA direct assay; IEP expression pattern

A bronchial disease that is a chronic inflammatory condition of one or more bronchi or bronchioles marked by dilatation and loss of elasticity of the walls resulting from damage to the airway wall leading to the formation of small sacs on the bronchial wall and impairment of cilia mobility in the lung. Inflammation of the bronchial wall increases mucus secretion which serves as a breeding ground for bacteria. Bronchiectasis is caused by repeated respiratory infections, immune deficiency disorders, hereditary disorders (cystic fibrosis or primary ciliary dyskinesia), mechanical factors (inhaled object or a lung tumor) or inhaling toxic substances.

Associated genes (9):
- CFTR (CF transmembrane conductance regulator): implicated, IAGP PMID:7543317; IAGP PMID:12123489
- CHIT1 (chitinase 1): implicated, IDA PMID:32184111
- GC (GC vitamin D binding protein): implicated, IAGP PMID:21228423
- IL1B (interleukin 1 beta): marker, IEP PMID:10515411
- MBL2 (mannose binding lectin 2): marker, IEP PMID:20568383
- MMP9 (matrix metallopeptidase 9): marker, IEP PMID:19725099
- TAP1 (transporter 1, ATP binding cassette subfamily B member): implicated, IAGP PMID:17245734
- TNF (tumor necrosis factor): marker, IEP PMID:18221721
- WFDC2 (WAP four-disulfide core domain 2): implicated, IAGP

Further genes annotated to more specific terms (17):
AP1B1, CCDC39, CIROZ, DAW1, DNAAF3, DNAH11, DNAH5, DNAI1, DNAI2, DRC1, FOXJ1, ODAD2, ODAD3, SCNN1A, SCNN1B, SCNN1G, SLIT2

Identifier: DOID:9563
Synonyms: bronchiectases; Polynesian bronchiectasis
Parent terms: is a bronchial disease
Child terms with annotated genes: Kartagener syndrome (15); bronchiectasis 1 (2); bronchiectasis 2 (1); bronchiectasis 3 (1)
